Disease: Noonan Syndrome-Like Disorder with or without Juvenile Myelomonocytic Leukemia
Species: Rattus norvegicus
Database: Rat Genome Database disease ontology annotations
Identifier: DOID:9002854
Synonyms: CBL mutation-associated syndrome; CBL SYNDROME; NSLL
Parent terms: is a juvenile myelomonocytic leukemia; is a Noonan Like Syndrome
Evidence codes: ISO sequence orthology

Genes annotated directly (2):
- Cbl (Cbl proto-oncogene): ISO from OMIM; ISO from ClinVar PMID:16199547
- Ptpn11 (protein tyrosine phosphatase, non-receptor type 11): ISO from ClinVar PMID:11992261
